Gene set: mir30
Species: Homo sapiens
Database: Harmonizome dataset GeneRIF Biological Term Annotations
Set type: biological term
Association: gene-biological term associations from literature-supported statements describing functions of genes
Measurement: association by literature curation

Genes (12):
BCL6, MIR541, BDNF, LIN28A, MYBL2, MIR30A, CCN2, NEWENTRY, MIR9-1, ERG, MIR29A, PRDM1
